Relations of Homo sapiens PMVK in MSigDB transcription factor motif sets, through Pathway Commons

PMVK has its expression controlled by MAZ; SP1 [PMID 8663599].